microRNA set: insulin-like growth factor ternary complex (GO:0042567)
Species: Mus musculus
Database: miEAA, GO Annotations indirect mature

microRNAs (28):
mmu-miR-133a-3p, mmu-miR-136-5p, mmu-miR-143-3p, mmu-miR-149-5p, mmu-miR-15a-5p, mmu-miR-18a-5p, mmu-miR-19b-3p, mmu-miR-1a-3p, mmu-miR-24-3p, mmu-miR-29a-3p, mmu-miR-29b-3p, mmu-miR-3065-5p, mmu-miR-3090-5p, mmu-miR-329-3p, mmu-miR-340-5p, mmu-miR-342-3p, mmu-miR-344d-3p, mmu-miR-344e-3p, mmu-miR-346-3p, mmu-miR-34b-5p, mmu-miR-362-3p, mmu-miR-362-5p, mmu-miR-377-3p, mmu-miR-410-3p, mmu-miR-466i-3p,
mmu-miR-466l-3p, mmu-miR-494-3p, mmu-miR-541-5p
